# Biliary Atresia

Organism: Homo sapiens
Source: Harmonizome dataset DisGeNET Gene-Disease Associations
Set type: disease
Association: gene-disease associations curated from genetic association studies
Measurement: genetic association by data aggregation from genome-wide association and other genetic association studies

A cholestasis characterized by blockage of the ducts that carry bile from the liver to the gallbladder. (Human Disease Ontology, DOID_13608)

Genes (165):
ABCB11, ADD3, ADIPOQ, ALB, ANGPT1, ANGPT2, ANXA2, ARF6, ARID3B, BBS1, CASP1, CBR4, CCL2, CCL20, CCN2, CD14, CD163, CD274, CD68, CDKN1B, CFC1, CHP1, CREB1, CTNNB1, CX3CL1,
CX3CR1, CXCL10, CXCL8, CXCR2, CYBB, CYP7A1, DCTN6, DNMT1, DNMT3A, DNMT3B, EFEMP1, EGF, EGFR, ENPP2, EPAS1, EPCAM, EPHB2, ERCC4, F2, FCGR3A, FCGR3B, FGF19, FGF21, FGFR4, FOXA2,
FOXA3, FOXP3, GATA6, GGT1, GGTLC1, GGTLC3, GHR, GLI2, GPC1, GPT, GSTA1, HAMP, HES1, HGF, HGFAC, HIF1A, HLA-A, HMGB1, HNF1B, HPCAL1, HSP90AA1, HSPA4, ICAM1, IFI27, IFNG,
IGF1, IGFBP1, IGFBP3, IL10, IL13, IL18, IL32, IL33, IL4, IL6, INVS, IRF5, IRF7, ITGAL, ITGB2, ITGB5, ITGB8, IVNS1ABP, JAG1, KRT19, KRT7, LAMC2, LGALS3BP, LMLN, LOC102724197,
LOXL2, MAPK1, MAPK3, MBD1, MBD4, MIF, MMP2, MMP7, MTG1, MX1, NCAM1, NOC2L, NODAL, NOTCH2, NR0B2, ONECUT1, PCK1, PDCD1LG2, PDGFA, PPM1K, PROM1, PSMD9, PTPN11, RBFOX1, RDX,
RFX6, RHOV, RRAS, SELE, SHH, SLC26A6, SMAD3, SMG1, SOX17, SOX9, SPINT1, SPP1, SPRY2, SRL, STAT1, STAT3, STAT6, STX3, TEK, TGFB1, TGFB2, TICAM2, TIMP1, TLR2, TLR3,
TLR7, TLR8, TMED7, TMED7-TICAM2, TNF, TNFRSF12A, TNFSF10, USF2, VEGFA, VIM, WDR70, XPNPEP1, ZDHHC24, ZIC3, ZNRD2

Link: https://www.disgenet.org/browser/0/1/0/C0005411
